# psychotic disorder

Organism: Caenorhabditis elegans
Source: Alliance of Genome Resources disease annotations
Evidence codes: IEA electronic annotation

A cognitive disorder that involves abnormal thinking and perceptions resulting in a disconnection with reality.

Associated genes (4):
- tph-1 (Biopterin-dependent aromatic amino acid hydroxylase family profile domain-containing protein): implicated via orthology, IEA based on TPH2 (Hsa)
- col-104 (Nematode cuticle collagen N-terminal domain-containing protein): implicated via orthology, IEA based on COL21A1 (Hsa)
- rol-1 (Nematode cuticle collagen N-terminal domain-containing protein): implicated via orthology, IEA based on COL21A1 (Hsa)
- gdi-1 (Rab GDP dissociation inhibitor): implicated via orthology, IEA based on GDI1 (Hsa)

Further genes annotated to more specific terms (221):
acr-25, mdt-15, klp-11, cal-3, rho-1, B0285.6, got-2.1, sams-5, nab-1, F59F5.3, gst-10, sams-4, blos-1, bcl-11, glt-5, ser-1, hda-1, seb-3, src-1, eat-3, frm-8, cnnm-3, ocr-2, chil-18, npr-28,
set-11, let-765, ocr-4, nmr-2, paic-1, glt-3, Y69A2AR.18, cnnm-2, nac-2, chil-11, glct-4, arx-1, glct-6, fkh-7, akt-2, prdh-1, mpk-1, daao-1, gap-2, acr-19, chil-23, acn-1, ser-4, lin-49, srgp-1,
glr-2, src-2, glr-1, gln-1, K02F3.2, set-2, daf-16, osm-9, rme-2, lin-1, dop-2, chil-15, cest-2.3, spr-5, glr-3, lsd-1, ftt-2, shn-1, gab-1, cht-1, bec-1, apl-1, mek-1, eat-2, pak-1,
unc-10, nac-3, kcnl-2, gldi-2, haao-1, ttx-7, glct-2, glt-1, ddo-1, chil-2, ufd-1, sma-9, cca-1, dat-1, gst-23, unc-116, ced-9, ncam-1, ric-4, gyf-1, mgl-3, F47B3.3, haf-8, ppm-1.G, aman-2,
mthf-1, ser-2, tax-6, unc-76, cat-1, let-756, ace-4, gln-6, aco-1, lgc-37, tbp-1, nlg-1, nhr-6, mbl-1, age-1, egl-27, acr-7, gsa-1, magi-1, ntr-2, glt-6, mom-5, chil-13, lad-2, gar-3,
F28H1.4, npr-24, sams-1, glt-4, rbm-12, pbs-6, mbd-2, glct-3, lis-1, hda-4, acr-16, mgl-1, mod-5, ced-3, hda-3, ddo-3, ace-2, acr-11, let-23, dop-3, atf-7, acr-10, nmr-1, nonu-1, gln-2,
glct-1, snn-1, nud-2, let-363, haf-7, daf-2, unc-44, aph-2, ntr-1, cnb-1, vab-3, glct-5, hsp-1, ocr-1, metr-1, got-2.2, snf-11, chil-17, met-2, kpc-1, lin-42, ref-2, cpx-1, ucp-4, ace-3,
arr-1, jkk-1, sams-3, acr-9, daf-18, cnnm-1, nrx-1, tol-1, acr-15, rpt-4, rbr-2, mgl-2, pde-4, kin-3, glt-7, gln-5, chil-24, lin-12, kmo-2, ddo-2, gln-3, gsk-3, egl-19, pat-2, kmo-1,
nlr-1, rskn-1, gex-2, hmg-1.2, serr-1, gras-1, cal-1, par-5, chil-8, hlh-2, ace-1, acr-14, mel-32, C15H9.4, akt-1, ash-2, arx-3, jac-1, unc-25, F07F6.8, nac-1

Identifier: DOID:2468
Synonyms: brief reactive psychoses; brief reactive psychosis; psychoses; psychosis; psychotic disorders
Parent terms: is a cognitive disorder; is a Schizophrenia Spectrum and Other Psychotic Disorders
Child terms with annotated genes: schizoaffective disorder (3); schizophrenia (177); substance-induced psychosis (58)
